Kawasaki disease
Homo sapiens, Rat Genome Database disease ontology annotations

A lymphadenitis characterized by swelling of cervical lymph nodes in infants and young children and inflammation of medium-sized blood vessels and that symptoms of fever, congestion of ocular conjunctivae, reddening of lips, reddening of oral cavity, protuberance of tongue papillae and edema of extremities.

Identifier: DOID:13378
Synonyms: acute febrile MCLS; acute febrile mucocutaneous lymph node syndrome; infantile polyarteritis; Kawasaki's disease; Kawasaki syndrome; KD
Parent terms: is a lymphadenitis; is a syndrome; is a vasculitis; is a vascular skin disease
Evidence codes: EXP inferred from experiment; IAGP association of genotype and phenotype; IDA direct assay; IEP expression pattern; ISO sequence orthology

Genes annotated directly (31):
- MBL1P (mannose binding lectin 1, pseudogene): ISO PMID:24721319
- SELP (selectin P): IEP PMID:20079717
- IL4 (interleukin 4): treatment, ISO PMID:22367425
- HP (haptoglobin): IEP PMID:20957478
- HMGB1 (high mobility group box 1): IEP PMID:18720262
- IL18 (interleukin 18): IAGP PMID:19288449 | disease progression, IEP PMID:15345916 | susceptibility, IAGP PMID:18484687
- CCR5 (C-C motif chemokine receptor 5): susceptibility, IAGP PMID:15962231; IAGP PMID:17672867 | treatment, IAGP PMID:20628649
- HSPA1L (heat shock protein family A (Hsp70) member 1 like): IAGP PMID:23870089
- AGER (advanced glycosylation end-product specific receptor): severity, IEP PMID:22337222
- IL1B (interleukin 1 beta): IEP PMID:8777922; ISO PMID:22361326
- BLK (BLK proto-oncogene, Src family tyrosine kinase): EXP from CTD PMID:22446961
- TIMP1 (TIMP metallopeptidase inhibitor 1): IEP PMID:12626459
- CD40LG (CD40 ligand): treatment, IDA PMID:12563087
- CD40 (CD40 molecule): EXP from CTD PMID:22446961 | susceptibility, IAGP PMID:22645426
- CCR2 (C-C motif chemokine receptor 2): susceptibility, IAGP PMID:17672867
- ADIPOQ (adiponectin, C1Q and collagen domain containing): IEP PMID:16982510
- FCGR2A (Fc gamma receptor IIa): EXP from CTD PMID:22081228
- TNF (tumor necrosis factor): IDA PMID:14703611; IEP PMID:8777922 | susceptibility, IAGP PMID:18710885 | treatment, IAGP PMID:14744383
- HSPA1A (heat shock protein family A (Hsp70) member 1A): IAGP PMID:23870089
- CRP (C-reactive protein): susceptibility, IAGP PMID:18710885
- NPPB (natriuretic peptide B): IEP PMID:21410593
- MMP9 (matrix metallopeptidase 9): IEP PMID:12626459; ISO PMID:18311803
- VEGFA (vascular endothelial growth factor A): IAGP PMID:15470196
- TLR4 (toll like receptor 4): IEP PMID:18353240
- FLT1 (fms related receptor tyrosine kinase 1): IEP PMID:11839635
- BTNL2 (butyrophilin like 2): susceptibility, IAGP PMID:19882345
- ELN (elastin): ISO PMID:21356372
- MBL2 (mannose binding lectin 2): ISO PMID:24721319 | susceptibility, IAGP PMID:15144709
- CLU (clusterin): treatment, IEP PMID:23956692
- IL13 (interleukin 13): ISO PMID:21958311
- ITPKC (inositol-trisphosphate 3-kinase C): EXP from CTD PMID:18084290

Shown not to apply (1):
- HMOX1 (heme oxygenase 1): no association, IAGP PMID:14521259
